Organism: Danio rerio
Source: Alliance of Genome Resources disease annotations
Evidence codes: IEA electronic annotation

Associated genes (2):
- vcla (vinculin a): implicated via orthology, IEA based on VCL (Hsa)
- vclb (vinculin b): implicated via orthology, IEA based on VCL (Hsa)

Disease: hypertrophic cardiomyopathy 15
A familial hypertrophic cardiomyopathy that has material basis in heterozygous mutation in the vinculin gene (VCL) on chromosome 10q22.
Identifier: DOID:0110321
Synonyms: cardiomyopathy familial hypertrophic 15; CMH15
Parent terms: is a familial hypertrophic cardiomyopathy
